# T-helper 1 cell lineage commitment

Organism: Rattus norvegicus
Source: Gene Ontology annotations
Aspect: biological process
Evidence codes: IEA electronic annotation; ISO sequence orthology; ISS sequence or structural similarity

The process in which a CD4-positive, alpha-beta T cell becomes committed to becoming a T-helper 1 cell, a CD4-positive, alpha-beta T cell specialized to promote immunological processes often associated with resistance to intracellular bacteria, fungi, and protozoa, and pathological conditions such as arthritis.

Genes annotated directly (5):
- Il4 (interleukin 4): acts upstream of or within, ISO
- Mtor (mechanistic target of rapamycin kinase): involved in, ISO
- Spn (sialophorin): involved in, ISS; ISO
- Stat6 (signal transducer and activator of transcription 6): acts upstream of or within, ISO
- Tbx21 (T-box transcription factor 21): involved in, IEA; ISO

Identifier: GO:0002296
Synonyms: T-helper 1 cell fate commitment; Th1 cell lineage commitment; Th1 fate commitment
Parent terms: is a T-helper cell lineage commitment; part of T-helper 1 cell differentiation
